# polyprenol dehydrogenase (NAD+) activity

Organism: Gallus gallus
Source: Gene Ontology annotations
Aspect: molecular function
Evidence codes: IEA electronic annotation

Catalysis of the reaction: a di-trans,poly-cis-polyprenol + NAD+ = a di-trans,poly-cis-polyprenal + NADH + H+.

Genes annotated directly (1):
- DHRSX (dehydrogenase/reductase X): enables, IEA

Identifier: GO:0160196
Parent terms: is a oxidoreductase activity, acting on the CH-CH group of donors, NAD or NADP as acceptor
